Organism: Mus musculus
Source: Alliance of Genome Resources curated wild-type expression
Aspect: anatomical structure

Genes expressed here (73):
- Alcam (activated leukocyte cell adhesion molecule): (TS21, RNA in situ) PMID:12799069
- Lrp4 (low density lipoprotein receptor-related protein 4): (TS24, RNA in situ) PMID:19806668
- Eaf2 (ELL associated factor 2): (TS21, RNA in situ) PMID:14517999
- Tjp1 (tight junction protein 1): (TS26, immunohistochemistry) PMID:12507281
- Fxn (frataxin): (TS24, RNA in situ) PMID:9331900
- Prkar1a (protein kinase, cAMP dependent regulatory, type I, alpha): (TS21, RNA in situ) PMID:24755349
- Shh (sonic hedgehog signaling molecule): (TS22, RNA in situ) PMID:22629441; (TS22, RNA in situ) PMID:19141669; 1 more
- Dlx5 (distal-less homeobox 5): (TS24, RNA in situ) PMID:39101661; (TS23, RNA in situ) PMID:39101661
- Tjp2 (tight junction protein 2): (TS26, immunohistochemistry) PMID:12507281
- Kctd1 (potassium channel tetramerisation domain containing 1): (TS21, RNA in situ) PMID:33460639; (TS22, RNA in situ) PMID:33460639
- Rogdi (rogdi homolog): (TS28, immunohistochemistry) PMID:38172607
- Wnt7a (WNT family member 7A): (TS24, RNA in situ) PMID:19806668
- Sostdc1 (sclerostin domain containing 1): (TS22, knock-in reporter) PMID:27178071; (TS23, knock-in reporter) PMID:27178071
- Bmp4 (bone morphogenetic protein 4): (TS22, RNA in situ) PMID:22629441; (TS24, RNA in situ) PMID:22629441; 1 more
- Slc10a7 (solute carrier family 10 (sodium/bile acid cotransporter family), member 7): (TS22, RNA in situ) PMID:31191616
- Cdh1 (cadherin 1): (TS27, immunohistochemistry) PMID:36181694; (TS28, immunohistochemistry) PMID:36181694
- Fgf9 (fibroblast growth factor 9): (TS26, RNA in situ) PMID:22629441; (TS24, RNA in situ) PMID:22629441; 2 more
- Spry4 (sprouty RTK signaling antagonist 4): (TS24, RNA in situ) PMID:22629441; (TS26, RNA in situ) PMID:22629441; 1 more
- Pitx2 (paired-like homeodomain transcription factor 2): (TS22, RNA in situ) PMID:10625557; (TS21, RNA in situ) PMID:10625557
- Tbx1 (T-box 1): (TS24, RNA in situ) PMID:22629441; (TS22, RNA in situ) PMID:19233155; 3 more
- Crabp1 (cellular retinoic acid binding protein I): (TS23, RNA in situ) PMID:1663469; (TS26, RNA in situ) PMID:1663469
- Dlx3 (distal-less homeobox 3): (TS21, RNA in situ) PMID:11180832
- Slc26a2 (solute carrier family 26 (sulfate transporter), member 2): (TS26, RNA in situ) PMID:39508796
- Lamb3 (laminin, beta 3): (TS25, immunohistochemistry) PMID:10853832; (TS25, RNA in situ) PMID:10853832; 6 more
- Wnt10a (WNT family member 10A): (TS21, RNA in situ) PMID:38274045
- Pitx1 (paired-like homeodomain transcription factor 1): (TS21, RNA in situ) PMID:10625557; (TS22, RNA in situ) PMID:10625557
- Bmpr1a (bone morphogenetic protein receptor, type 1A): (TS21, RNA in situ) PMID:21034733; (TS22, RNA in situ) PMID:21034733; 1 more
- Dkk3 (dickkopf WNT signaling pathway inhibitor 3): (TS24, RNA in situ) PMID:19806668; (TS26, RNA in situ) PMID:19806668
- Lama3 (laminin, alpha 3): (TS23, immunohistochemistry) PMID:10853832; (TS22, immunohistochemistry) PMID:10853832; 6 more
- Ltbp3 (latent transforming growth factor beta binding protein 3): (TS24, RNA in situ) PMID:25669657
- Wnt4 (WNT family member 4): (TS24, RNA in situ) PMID:19806668; (TS26, RNA in situ) PMID:19806668
- Lamc2 (laminin, gamma 2): (TS22, immunohistochemistry) PMID:10853832; (TS23, RNA in situ) PMID:10853832; 6 more
- Sack1h (scaffolding CK1 anchoring protein H): (TS23, RNA in situ) PMID:19545854
- Pcp4 (Purkinje cell protein 4): (TS25, RNA in situ) PMID:12609609
- Tfap2b (transcription factor AP-2 beta): (TS25, RNA in situ) PMID:33460639; (TS21, RNA in situ) PMID:33460639; 1 more
- Rpl21 (ribosomal protein L21): (TS22, RNA in situ) PMID:20043235
- Nectin1 (nectin cell adhesion molecule 1): (TS23, RNA in situ) PMID:10932188
- Gnrh1 (gonadotropin releasing hormone 1): (TS22, RNA in situ) PMID:17948256; (TS28, immunohistochemistry) PMID:15155575; 4 more
- Crabp2 (cellular retinoic acid binding protein II): (TS23, RNA in situ) PMID:1663469; (TS26, RNA in situ) PMID:1663469
- Spry2 (sprouty RTK signaling antagonist 2): (TS26, RNA in situ) PMID:22629441; (TS24, RNA in situ) PMID:22629441; 1 more
- Reln (reelin): (TS25, RNA in situ) PMID:11472853; (TS26, RNA in situ) PMID:11472853
- Msx2 (msh homeobox 2): (TS21, RNA in situ) PMID:1358591
- Foxj1 (forkhead box J1): (TS27, RT-PCR) PMID:28746823
- Ctnnb1 (catenin beta 1): (TS26, immunohistochemistry) PMID:23349981
- Dlx2 (distal-less homeobox 2): (TS21, RNA in situ) PMID:39101661; (TS21, RNA in situ) PMID:11180832; 3 more
- Gtf2ird2 (GTF2I repeat domain containing 2): (TS21, RNA in situ) PMID:17823943; (TS22, RNA in situ) PMID:17823943
- Bmpr1b (bone morphogenetic protein receptor, type 1B): (TS22, RNA in situ) PMID:21034733; (TS21, RNA in situ) PMID:21034733; 1 more
- Notch2 (notch 2): (TS21, RNA in situ) PMID:10704869
- Traf4 (TNF receptor associated factor 4): (TS22, RNA in situ) PMID:12711536
- Wnt11 (WNT family member 11): (TS26, RNA in situ) PMID:19806668
- Wnt3a (WNT family member 3A): (TS26, RNA in situ) PMID:19806668
- Notch1 (notch 1): (TS24, RNA in situ) PMID:22629441; (TS21, RNA in situ) PMID:10704869; 1 more
- Cdk4 (cyclin dependent kinase 4): (TS27, immunohistochemistry) PMID:32873389
- Sdc4 (syndecan 4): (TS22, RNA in situ) PMID:32220631; (TS21, RNA in situ) PMID:32220631; 1 more
- Msx1 (msh homeobox 1): (TS21, RNA in situ) PMID:20123092
- Gli1 (GLI-Kruppel family member GLI1): (TS22, RNA in situ) PMID:22629441; (TS26, RNA in situ) PMID:22629441; 1 more
- Gtf2i (general transcription factor II I): (TS22, RNA in situ) PMID:17823943; (TS21, RNA in situ) PMID:17823943
- Gtf2ird1 (general transcription factor II I repeat domain-containing 1): (TS22, RNA in situ) PMID:17823943; (TS21, RNA in situ) PMID:17823943
- Yeats4 (YEATS domain containing 4): (TS21, RNA in situ) PMID:33460639; (TS22, RNA in situ) PMID:33460639; 1 more
- Fst (follistatin): (TS22, RNA in situ) PMID:22629441; (TS24, RNA in situ) PMID:21402782; 1 more
- Dact2 (dishevelled-binding antagonist of beta-catenin 2): (TS22, immunohistochemistry) PMID:23349981; (TS24, RNA in situ) PMID:20170752
- Sdc3 (syndecan 3): (TS21, immunohistochemistry) PMID:32220631
- Amelx (amelogenin, X-linked): (TS26, RNA in situ) PMID:19233155; (TS26, RNA in situ) PMID:21402782
- Chrd (chordin): (TS21, RNA in situ) PMID:22302143
- Lgr5 (leucine rich repeat containing G protein coupled receptor 5): (TS26, RNA in situ) PMID:19806668; (TS24, RNA in situ) PMID:19806668
- Hs6st1 (heparan sulfate 6-O-sulfotransferase 1): (TS22, RNA in situ) PMID:15499561
- Bcl11b (B cell leukemia/lymphoma 11B): (TS26, immunohistochemistry) PMID:22629441; (TS24, RNA in situ) PMID:22629441; 2 more
- Nog (noggin): (TS21, knock-in reporter) PMID:22302143; (TS22, knock-in reporter) PMID:22302143
- Irx1 (Iroquois homeobox 1): (TS21, knock-in reporter) PMID:28746823; (TS21, immunohistochemistry) PMID:28746823; 2 more
- Sdc2 (syndecan 2): (TS21, immunohistochemistry) PMID:32220631
- Tfap2a (transcription factor AP-2, alpha): (TS21, RNA in situ) PMID:33460639; (TS22, RNA in situ) PMID:33460639; 1 more
- Pcdhga12 (protocadherin gamma subfamily A, 12): (TS26, RNA in situ) PMID:11472853; (TS25, RNA in situ) PMID:11472853
- Grem1 (gremlin 1, DAN family BMP antagonist): (TS21, RNA in situ) PMID:22302143

Further genes annotated to more specific terms (14):
Fgfr2, Satb2, Hey1, Hey2, Fgf4, Wnt6, Acp5, Dspp, Fam20c, Axin2, Sdc1, Wnt10b, Traf2, Traf3

Structure: lower jaw incisor epithelium
Identifier: EMAPA:17919
Parent terms: is a lower jaw tooth epithelium; is a incisor epithelium; part of lower jaw incisor
Child terms with annotated genes: lower jaw incisor dental lamina (1); lower jaw incisor enamel organ (36)
